# DLL4

Organism: Homo sapiens
Source: Harmonizome dataset Pathway Commons Protein-Protein Interactions
Set type: interacting protein
Association: protein-protein associations from low-throughput or high-throughput protein-protein interaction data
Measurement: association by data aggregation

delta-like 4 (Drosophila). This gene is a homolog of the Drosophila delta gene. The delta gene family encodes Notch ligands that are characterized by a DSL domain, EGF repeats, and a transmembrane domain. [provided by RefSeq, Jul 2008] (NCBI Entrez Gene Database, 54567)

Genes (14):
- ADAM10 (ADAM metallopeptidase domain 10)
- ADAM17 (ADAM metallopeptidase domain 17)
- DNM1 (dynamin 1)
- EPS15 (epidermal growth factor receptor pathway substrate 15)
- LFNG (LFNG O-fucosylpeptide 3-beta-N-acetylglucosaminyltransferase)
- MFAP2 (microfibril associated protein 2)
- MFAP5 (microfibril associated protein 5)
- MFNG (MFNG O-fucosylpeptide 3-beta-N-acetylglucosaminyltransferase)
- MIB1 (MIB E3 ubiquitin protein ligase 1)
- MIB2 (MIB E3 ubiquitin protein ligase 2)
- NOTCH1 (notch receptor 1)
- NOTCH4 (notch receptor 4)
- RBPJ (recombination signal binding protein for immunoglobulin kappa J region)
- RBPJL (recombination signal binding protein for immunoglobulin kappa J region like)

Link: http://www.ncbi.nlm.nih.gov/gene/54567
